# L-cysteine transmembrane transporter activity

Organism: Sus scrofa
Source: Gene Ontology annotations
Aspect: molecular function
Evidence codes: IBA biological aspect of ancestor; IEA electronic annotation

Enables the transfer of L-cysteine from one side of a membrane to the other.

Genes annotated directly (2):
- MFSD12 (major facilitator superfamily domain containing 12): enables, IBA; IEA
- SLC1A1 (solute carrier family 1 member 1): enables, IBA; IEA

Identifier: GO:0033229
Parent terms: is a sulfur amino acid transmembrane transporter activity; is a neutral L-amino acid transmembrane transporter activity; is a L-amino acid transmembrane transporter activity
